# aplasia of lacrimal and salivary glands

Organism: Danio rerio
Source: Alliance of Genome Resources disease annotations
Evidence codes: IEA electronic annotation

A syndrome characterized by irritable eyes, epiphora, xerostomia, variable aplasia or hypoplasia of the lacrimal, parotid, submandibular, and sublingual glands, and absence of the lacrimal puncta that has material basis in heterozygous mutation in the FGF10 gene on chromosome 5p12.

Associated genes (2):
- fgf10b (fibroblast growth factor 10b): implicated via orthology, IEA based on FGF10 (Hsa)
- fgf10a (fibroblast growth factor 10a): implicated via orthology, IEA based on FGF10 (Hsa)

Identifier: DOID:0111549
Synonyms: ALSG; congenital absence of lacrimal puncta and salivary glands
Parent terms: is a autosomal dominant disease; is a salivary gland disease; is a lacrimal apparatus disease; is a syndrome
